Organism: Homo sapiens
Source: GenCC gene-disease validity submissions

Genes (1):
- CRELD1 (CRELD disulfide isomerase 1): limited (autosomal dominant, Labcorp Genetics (formerly Invitae)) PMID:282738 PMID:12632326; limited (autosomal dominant, G2P) PMID:12632326 PMID:21080147

Disease: atrioventricular septal defect, susceptibility to, 2
Identifier: MONDO:0011650
